Organism: Homo sapiens
Source: PathWhiz, Enrichment Map gene sets

Genes (8):
GNAQ GNB1 GNG2 HRH1 ITPR1 NFKB1 PLCB1 PRKCB

Pathway: Chlorphenoxamine H1-Antihistamine Action
Identifier: PW059836
